microRNA set: replisome (GO:0030894)
Species: Homo sapiens
Database: miEAA, GO Annotations indirect mature

microRNAs (42):
hsa-miR-5588-5p hsa-miR-5195-5p hsa-miR-18a-5p hsa-miR-877-5p hsa-miR-4799-3p hsa-miR-124-3p hsa-miR-615-3p hsa-miR-1183 hsa-miR-4307 hsa-miR-5580-5p hsa-miR-6866-5p hsa-miR-24-3p hsa-miR-7855-5p hsa-miR-542-3p hsa-miR-222-5p hsa-miR-8087 hsa-miR-548at-5p hsa-miR-193b-3p hsa-miR-8485 hsa-miR-5089-3p hsa-miR-548u hsa-miR-4720-5p hsa-miR-340-5p hsa-miR-8084 hsa-miR-16-1-3p
hsa-miR-7161-5p hsa-miR-329-3p hsa-miR-548az-5p hsa-miR-548t-5p hsa-miR-374c-3p hsa-miR-30a-5p hsa-miR-548n hsa-miR-5580-3p hsa-miR-5002-5p hsa-miR-3941 hsa-miR-4642 hsa-miR-4728-3p hsa-miR-362-3p hsa-miR-20b-3p hsa-miR-23b-3p hsa-miR-603 hsa-miR-26b-5p
